vegetative growth: decreased rate (5-methyltryptophan)
Saccharomyces cerevisiae S288C, Saccharomyces Genome Database phenotype annotations

Parent terms: is a vegetative growth: decreased rate

Genes whose perturbation gives this phenotype (1):
- ARO7 (chorismate mutase ARO7): activation, classical genetics, Trp starvation PMID:11095720
